Organism: Xenopus laevis
Source: Gene Ontology annotations
Aspect: molecular function
Evidence codes: IEA electronic annotation

Genes annotated directly (2):
- il34.S (interleukin 34 S homeolog): enables, IEA
- il34.L (interleukin 34 L homeolog): enables, IEA

GO term: macrophage colony-stimulating factor receptor binding
Binding to a macrophage colony-stimulating factor receptor.
Identifier: GO:0005157
Synonyms: M-CSF receptor binding; macrophage colony stimulating factor receptor binding
Parent terms: is a cytokine receptor binding
